histone H3 deacetylation
Homo sapiens, miEAA, miRPathDB GO Biological process mature

microRNAs (9):
hsa-miR-140-5p, hsa-miR-34a-5p, hsa-miR-675-5p, hsa-miR-125a-5p, hsa-miR-34a-3p, hsa-miR-155-3p, hsa-miR-22-3p, hsa-miR-29b-3p, hsa-miR-181a-5p
